Organism: Macaca mulatta
Source: Gene Ontology annotations
Aspect: biological process
Evidence codes: IBA biological aspect of ancestor; IEA electronic annotation

Genes annotated directly (5):
- ANKRD53 (ankyrin repeat domain 53): involved in, IBA; IEA
- CLIP1 (CAP-Gly domain containing linker protein 1): involved in, IBA
- NAT9 (N-acetyltransferase 9): involved in, IBA
- SLAIN1 (SLAIN motif family member 1): involved in, IBA
- SLAIN2 (SLAIN motif family member 2): involved in, IEA; IBA

Genes annotated directly: involved in, IEA (13):
SKA1, PSRC1, AKAP9, RPS3, DRG1, FES, MAPRE1, CDK5RAP2, NAV3, TOGARAM1, NUMA1, ARL2, DCTN1

Further genes annotated to more specific terms (5):
- GIT1 (GIT ArfGAP 1)
- LOC720054 (heat shock 70 kDa protein 1A)
- CKAP5 (cytoskeleton associated protein 5)
- MECP2 (methyl-CpG binding protein 2)
- PAK1 (p21 (RAC1) activated kinase 1)

GO term: positive regulation of microtubule polymerization
Any process that activates or increases the frequency, rate or extent of microtubule polymerization.
Identifier: GO:0031116
Synonyms: up regulation of microtubule polymerization; up-regulation of microtubule polymerization; upregulation of microtubule polymerization
Parent terms: is a positive regulation of microtubule polymerization or depolymerization; is a regulation of microtubule polymerization; is a positive regulation of protein polymerization; is a positive regulation of supramolecular fiber organization
Regulates: positively regulates microtubule polymerization
Child terms with annotated genes: positive regulation of microtubule nucleation (6)
